# PD002744

Organism: Homo sapiens
Source: Probes & Drugs

Targets (22):
- ALOX15 (arachidonate 15-lipoxygenase): biochemical pActivity 4.8
- BLM (BLM RecQ like helicase): biochemical pActivity 8.55
- CHRM1 (cholinergic receptor muscarinic 1): biochemical pActivity 6.38
- CYP1A2 (cytochrome P450 family 1 subfamily A member 2): biochemical pActivity 4.4
- FFP: biochemical pActivity 4.2
- GLRA2 (glycine receptor alpha 2): antagonist
- GRIA1 (glutamate ionotropic receptor AMPA type subunit 1): biochemical pActivity 4.28
- GRIA2 (glutamate ionotropic receptor AMPA type subunit 2): biochemical pActivity 4.28
- GRIA3 (glutamate ionotropic receptor AMPA type subunit 3): biochemical pActivity 4.28
- GRIA4 (glutamate ionotropic receptor AMPA type subunit 4): biochemical pActivity 4.28
- GRIN1 (glutamate ionotropic receptor NMDA type subunit 1): biochemical pActivity 7.17
- GRIN2A (glutamate ionotropic receptor NMDA type subunit 2A): biochemical pActivity 7.17
- GRIN2B (glutamate ionotropic receptor NMDA type subunit 2B): biochemical pActivity 7.17
- GRIN2C (glutamate ionotropic receptor NMDA type subunit 2C): biochemical pActivity 7.17
- GRIN2D (glutamate ionotropic receptor NMDA type subunit 2D): biochemical pActivity 7.17
- GRIN3A (glutamate ionotropic receptor NMDA type subunit 3A): biochemical pActivity 7.17
- GRIN3B (glutamate ionotropic receptor NMDA type subunit 3B): biochemical pActivity 7.17
- HPGD (15-hydroxyprostaglandin dehydrogenase): biochemical pActivity 4.53
- IMPA1 (inositol monophosphatase 1): biochemical pActivity 4.9
- KMT2A (lysine methyltransferase 2A): biochemical pActivity 4.4
- MEN1 (menin 1): biochemical pActivity 4.4
- TSHR (thyroid stimulating hormone receptor): biochemical pActivity 5.2
